Organism: Homo sapiens
Source: Enrichr library Rare Diseases AutoRIF Gene Lists
Set type: genes associated with a disease
Resource: https://amp.pharm.mssm.edu/geneshot/

Genes (131):
USF1 AGA PI3 CCNB1 LAT GK LEP CD27 MARS1 POR CD5 PRKN CD86 CD83 CD38 GFAP CD1A MSN STAT3 CRP C3 ERAS AFP CAD RPE
MSC CASP8 APOE CFP HLA-A SARS1 CCR5 STH ASL RAN EFS PML CD34 NPS ACR ANG INVS IL6 TLE5 KY CD28 CD69 FOXP3 BAD SCT
SP1 RIOX2 CD4 MAG FAS CDK1 MARCO HP APCS REN FES CD40 APC MVD DCC NUMB HLA-DRB1 RHO OTC BCR NGF AQP4 PDC TLR2 CD33
FAU FOS PALM C6 UBC ABO NNT SP100 HLA-DQB1 CXCL10 C5 CIC CD14 ITCH CASP3 IDE YY1 TG LEPR CCR7 BID GAN NAPB ATM TNF
C2 XBP1 CD19 CPE IL10 HCFC1 STAT1 PIP CDK2 SP3 VASP ALB GPI ICAM1 CD80 TTPA IFNG KIT AHR SRI STAR CHIA SMS GLA POLE
GCA IRF3 TLR3 HLA-B CD68 MAL

Gene set: Congenital varicella syndrome
